# lens fiber cell differentiation

Organism: Xenopus laevis
Source: Gene Ontology annotations
Aspect: biological process
Evidence codes: ISS sequence or structural similarity

The process in which a relatively unspecialized cell acquires specialized features of a lens fiber cell, any of the elongated, tightly packed cells that make up the bulk of the mature lens in the camera-type eye. The cytoplasm of a lens fiber cell is devoid of most intracellular organelles including the cell nucleus, and contains primarily crystallins, a group of water-soluble proteins expressed in vary large quantities.

Genes annotated directly (1):
- tdrd7.L (tudor domain containing 7 L homeolog): acts upstream of or within, ISS

Further genes annotated to more specific terms (2):
- prox1.L (prospero homeobox 1 L homeolog)
- smarca5.S (SNF2 related chromatin remodeling ATPase 5 S homeolog)

Identifier: GO:0070306
Synonyms: lens fibre cell differentiation
Parent terms: is a epithelial cell differentiation; part of lens development in camera-type eye
Child terms with annotated genes: lens fiber cell development (2)
